Organism: Homo sapiens
Source: ChEA3 tissue library, endocrine glands
Content: genes co-expressed with the factor in samples of this tissue

Co-expressed genes (300):
ATP2A1, CSPG4, EYA4, MUSK, FAM3D, NRAP, CACNA1S, XIRP2, MYOZ1, CASQ1, TRIM9, STYXL2, C21orf91, ZNF410, BRINP3, PPP1R3C, MYO18B, PHF24, UNC45B, WRN, CHRND, RYR1, C10orf90, RYR3, FGF14,
FBXO32, OR7E38P, MYF6, DONSON, ACTN2, TNNI1, RP11-507K12.1, TRIM63, OBI1, ENO3, HMCN1, FHL1, C5orf34, PCSK1, SEPTIN7P6, H3C13, CCDC136, MYOM2, MYOT, SMTNL1, C3orf38, CSPG4P11, PPP3CC, DHRS7C, MYH2,
SMURF1, KRT4, CTDSPL2, TMEM38A, RP11-766F14.2, RSU1P3, EGF, RBM24, COL5A2, WEE2, ZNF622, PPP1R3A, ANKRD23, H2BC17, KRT5, ZNF282, HSPB3, TTN, CA3, BEND3P1, CTD-2583A14.10, H3C1, BAG3, FAP, SPTLC1P1,
PRKAG2, ZEB1, PCDH20, PGAM2, ZHX1-C8orf76, KRT13, KCNE2, FLNC, SRPK2, CAVIN4, HJV, TXLNB, SLCO5A1, H3C7, GNAT3, CCDC192, TNNI2, ULK4P3, KLHL40, ERVK3-1, LDB3, MYLK2, MNAT1, STYK1, THSD1,
MUC5B, CRISPLD1, MYOM3, ASIP, SMYD1, BAALC, CTD-2116N17.1, H2AC11, HDX, CPD, MAST2, VIT, OTOGL, DAGLA, TRDN, LBP, ACTN3, ZNF700, MYH4, IDSP1, RP11-225N10.3, MYBPC1, MYH1, PYGM, NEB,
FUBP1, TMEM151A, CFAP61, TAC1, CD36, RP11-145E5.5, SPDYE6, H1-5, P2RX5, GPNMB, EPHA5, CCDC18, RP11-434D12.1, H2AC13, MYH7, NIPA2P1, DES, EGFL6, H2AC20, AMPD1, AK4, STX19, NAMPT, KRT12, TAOK1,
RP11-330M2.4, ACTA1, SLN, H2AC16, PCBP2P1, KRT23, RPL3L, PRUNE2, MB, PTAR1, MAGEC2, SDCBP, UBE2L2, LCORL, H2AC15, RBL1, MRPS6P2, PDLIM3, PADI2, RRN3, QKI, EAF1, MKLN1, TNNT3, MOB1A,
RP1-224A6.8, H2BC13, HAUS2, KRT75, H3C15, H3C14, RP11-272L13.4, CSNK1A1, SPMIP6, SLC19A2, ADAM20P1, H2BC9, CSNK1G1, TSPAN8, PRDM8, ZNF823, ZNF442, ZNF136, ISL2, SEMA3C, DMBT1, MAGEA9B, ARPP21, ADPRHL1, ADAM21,
TAS2R14, MAP4K5, PERM1, CSPG4P10, FDPSP7, PDE4DIP, CBFB, ZNF385B, MIER1, MYL2, H1-4, MAGEA1, RP4-814D15.1, LARP4P, CH17-472G23.4, MAGEA12, MYH8, FBXL13, TNNC2, GOLGA8K, MYH13, CAP2, PAGE2, NUP133, AC002429.5,
STRIP2, PLA2G15, H2BC5, PPFIA4, DIP2C-AS1, PPP1R12A, FERMT2, LMOD2, P4HA1, SUCLA2P2, H3C2, TYW1B, ULK4P2, AMD1, AGO2, ASB14, SUGT1P1, TCAP, TET1P1, DNM1P51, NCAPH2, RELT, CD70, ZBTB10, RP1-106C24.1,
WDR38, RAB28P5, FGF10, WIPI1, RAB8B, BDNF, HECTD2, AP1S2, PCNT, TFRC, MIOS, CRYZP1, MYL11, LAMP2, DNAJA2, KLHL41, H2BC4, GABPB1, CAMK2D, RP11-406H23.5, HAPLN1, IFRD1, BNC2, ZNF146, H2AC21,
RP11-959I15.1, TMEM196, MMP16, EBF3, YTHDF3, SHOX2, TNNT1, DUXAP8, PTPRK, CSAG1, ANKFN1, POLR3D, DIRC3, H2BC3, MFAP3, RP11-15H20.8, RP11-404P21.9, ZNF267, H3C3, MYOM1, ACSM4, SLC5A11, DIAPH2, H2AC14, ANKRD36C

Transcription factor: TBX15 (T-box transcription factor 15)
